Organism: Homo sapiens
Source: Harmonizome dataset CTD Gene-Chemical Interactions
Set type: chemical
Association: gene-chemical associations by manual literature curation
Measurement: association by literature curation

Genes (17):
ABCB1, ABCC1, CASP3, CASP8, CASP9, CYP1A1, CYP1B1, ESR1, ESR2, HIF1A, IL4, NOS3, UGT1A1, UGT1A10, UGT1A7, UGT1A8, UGT1A9

Set: formononetin
A member of the class of 7-hydroxyisoflavones that is 7-hydroxyisoflavone substituted by a methoxy group at position 4'. (Chemical Entities of Biological Interest Ontology, CHEBI_18088)
Link: http://ctdbase.org/detail.go?type=chem&acc=C007768
